Gene set: regulation of interleukin-8 production
Species: Homo sapiens
Database: Harmonizome dataset GO Biological Process Annotations 2023
Description: Any process that modulates the frequency, rate, or extent of interleukin-8 production. (Gene Ontology, GO_0032677)
Link: http://amigo.geneontology.org/amigo/term/GO_0032677
Set type: biological process
Association: gene-biological process associations from curated gene annotations
Measurement: association by literature curation

Genes (82):
ADIPOQ, AFAP1L2, ANXA1, ANXA4, APOA2, ARRB1, BCL10, BCL3, BPI, C5AR2, CACTIN, CD14, CD2, CD244, CD33, CD58, CD74, CHI3L1, CLEC7A, CNTN1, CRP, DDIT3, DEFA5, EHHADH, ELANE,
F2R, F2RL1, FADD, FCN1, FFAR2, GDF2, HMGB1, HSPA1A, HSPA1B, HYAL2, IL10, IL17D, IL17F, IL1B, IL6, KLF4, LAMTOR5, LEP, LGALS9, LILRA2, MAP2K5, MAPKBP1, MAVS, MYD88, NLRP10,
NOD1, NOD2, NOS2, OTUD7B, PARK7, PLA2G1B, PRG3, PRKD2, PTPN22, PTPRC, PYCARD, RAB1A, RELA, RIGI, RIPK1, SERPINE1, SSC5D, STAT3, SYK, TIRAP, TLR1, TLR2, TLR3, TLR4, TLR5,
TLR6, TLR7, TLR8, TLR9, TMSB4X, TNF, ZNF580
